Compound: ICX5600018
Species: Homo sapiens
Database: Probes & Drugs

Targets (9):
- PDE4A (phosphodiesterase 4A): biochemical pActivity 6.64
- PDE1A (phosphodiesterase 1A): biochemical pActivity 7.22
- PDE3B (phosphodiesterase 3B): biochemical pActivity 4.26
- PDE1B (phosphodiesterase 1B): biochemical pActivity 7.22
- PDE4C (phosphodiesterase 4C): biochemical pActivity 6.64
- PDE2A (phosphodiesterase 2A): biochemical pActivity 4.96
- PDE5A (phosphodiesterase 5A): biochemical pActivity 7.12
- PDE4B (phosphodiesterase 4B): biochemical pActivity 6.64
- PDE4D (phosphodiesterase 4D): biochemical pActivity 6.64
